# lncRNA binding

Organism: Homo sapiens
Source: Gene Ontology annotations
Aspect: molecular function
Evidence codes: IDA direct assay; IEA electronic annotation; IPI physical interaction

Binding to a long noncoding RNA (lncRNA).

Genes annotated directly (17):
- MIR384 (microRNA 384): enables, IDA (has input RNAcentral:URS0000759CF4_9606) PMID:30241939
- RBM33 (RNA binding motif protein 33): enables, IDA (part of RNA export from nucleus) PMID:35589130
- MIR608 (microRNA 608): enables, IPI with RNAcentral:URS000075E1E7_9606 (occurs in macrophage) PMID:31002141
- MIR195 (microRNA 195): enables, IDA (has input RNAcentral:URS0000759D45_9606; occurs in nasopharynx) PMID:31921616
- BRD3 (bromodomain containing 3): enables, IDA (has input RNAcentral:URS0000A77281_9606) PMID:32895492
- MIR361 (microRNA 361): enables, IDA (has input RNAcentral:URS000075EFF6_9606; occurs in prostate stromal cell) PMID:31694982
- MIR135A1 (microRNA 135a-1): enables, IDA (has input RNAcentral:URS0000CCE0E6_9606; occurs in macrophage) PMID:31545249
- MIR29A (microRNA 29a): enables, IDA (has input RNAcentral:URS000075EFF6_9606; occurs in prostate stromal cell) PMID:31694982
- PCBP2 (poly(rC) binding protein 2): enables, IDA (has input RNAcentral:URS0000392533_9606) PMID:31361039
- CSDE1 (cold shock domain containing E1): enables, IPI with RNAcentral:URS000075C624_9606 PMID:36354136
- MIR223 (microRNA 223): enables, IDA (has input RNAcentral:URS0000380D7E_9606) PMID:31525642
- SIRT6 (sirtuin 6): enables, IDA (has input RNAcentral:URS0000BC450A_9606; negatively regulates protein localization to chromatin; positively regulates stem cell population maintenance; negatively regulates obsolete histone H3-K56 deacetylation) PMID:27912097
- DNMT3A (DNA methyltransferase 3 alpha): enables, IDA (has input RNAcentral:URS00008121D0_9606; part of regulatory ncRNA-mediated heterochromatin formation) PMID:23435381; IEA
- MIR665 (microRNA 665): enables, IDA (occurs in macrophage; has input RNAcentral:URS00007E4AF8_9606) PMID:34454184
- STAT3 (signal transducer and activator of transcription 3): enables, IDA (has input RNAcentral:URS00007B42BD_9606) PMID:24744378
- MIR185 (microRNA 185): enables, IDA (has input RNAcentral:URS000075D95B_9606; occurs in stomach) PMID:29053187
- MIR29B1 (microRNA 29b-1): enables, IDA (has input RNAcentral:URS000075EFF6_9606; occurs in prostate stromal cell) PMID:31694982

Genes annotated directly: enables, IEA (23):
KLF4, EZH2, POU1F1, SUZ12, PPME1, WDR82, KDM1A, DNMT1, PDIA3, DHX36, EEF2, HADHB, SUGT1, NONO, HNRNPU, DDX17, YY1, ATP2A2, SMARCA4, ELAVL1, RAD21, PPARGC1A, CTBP1

Identifier: GO:0106222
Synonyms: long noncoding RNA binding
Parent terms: is a RNA binding
